Organism: Homo sapiens
Source: DisGeNET, all sources
Class: Neoplastic Process

Score 0.1 to 0.3 (2):
FUS CREB3L2

Score below 0.1, mostly text-mined (8):
- MUC4 (mucin 4, cell surface associated)
- CREB3L1 (cAMP responsive element binding protein 3 like 1)
- EWSR1 (EWS RNA binding protein 1)
- CD34 (CD34 molecule)
- FOXL1 (forkhead box L1)
- TCF4 (transcription factor 4)
- ANO1 (anoctamin 1)
- CD24 (CD24 molecule)

Disease: Low-grade fibromyxoid sarcoma
UMLS: C1275282
